Organism: Homo sapiens
Source: DisGeNET, all sources
Class: Disease or Syndrome

Score 0.3 or more (7):
SCN1A, CLCN2, CACNB4, CASR, SLC2A1, SLC12A5, GABRD

Score 0.1 to 0.3 (4):
- SCN1B (sodium voltage-gated channel beta subunit 1)
- GABRA1 (gamma-aminobutyric acid type A receptor subunit alpha1)
- EFHC1 (EF-hand domain containing 1)
- SCN1A-AS1 (SCN1A and SCN9A antisense RNA 1)

Score below 0.1, mostly text-mined (83):
- KCNQ2 (potassium voltage-gated channel subfamily Q member 2)
- KCNQ3 (potassium voltage-gated channel subfamily Q member 3)
- CHRNA4 (cholinergic receptor nicotinic alpha 4 subunit)
- GABRG2 (gamma-aminobutyric acid type A receptor subunit gamma2)
- IGHE (immunoglobulin heavy constant epsilon)
- IL13 (interleukin 13)
- SCN2A (sodium voltage-gated channel alpha subunit 2)
- RBFOX1 (RNA binding fox-1 homolog 1)
- LGALS14 (galectin 14)
- HCN2 (hyperpolarization activated cyclic nucleotide gated potassium and sodium channel 2)
- CACNA1A (calcium voltage-gated channel subunit alpha1 A)
- CHRNA7 (cholinergic receptor nicotinic alpha 7 subunit)
- CRP (C-reactive protein)
- GABBR1 (gamma-aminobutyric acid type B receptor subunit 1)
- GABRB3 (gamma-aminobutyric acid type A receptor subunit beta3)
- GJA8 (gap junction protein alpha 8)
- GRIK1 (glutamate ionotropic receptor kainate type subunit 1)
- GRM4 (glutamate metabotropic receptor 4)
- HP (haptoglobin)
- KCNJ10 (potassium inwardly rectifying channel subfamily J member 10)
- ME2 (malic enzyme 2)
- OPRM1 (opioid receptor mu 1)
- SLC4A3 (solute carrier family 4 member 3)
- STAT3 (signal transducer and activator of transcription 3)
- SYNGAP1 (synaptic Ras GTPase activating protein 1)
- CACNA1H (calcium voltage-gated channel subunit alpha1 H)
- NRXN1 (neurexin 1)
- SLC12A6 (solute carrier family 12 member 6)
- EJM2 (epilepsy, juvenile myoclonic 2)
- ACP1 (acid phosphatase 1)
- ATP1A2 (ATPase Na+/K+ transporting subunit alpha 2)
- CAPN3 (calpain 3)
- CHRNB2 (cholinergic receptor nicotinic beta 2 subunit)
- CHRNB3 (cholinergic receptor nicotinic beta 3 subunit)
- COL17A1 (collagen type XVII alpha 1 chain)
- CSTB (cystatin B)
- F13A1 (coagulation factor XIII A chain)
- GABRA6 (gamma-aminobutyric acid type A receptor subunit alpha6)
- GRIN2A (glutamate ionotropic receptor NMDA type subunit 2A)
- GRM7 (glutamate metabotropic receptor 7)
- GRM8 (glutamate metabotropic receptor 8)
- GSTT1 (glutathione S-transferase theta 1)
- HLA-F (major histocompatibility complex, class I, F)
- HTR2C (5-hydroxytryptamine receptor 2C)
- IL1A (interleukin 1 alpha)
- IL1B (interleukin 1 beta)
- IL1RN (interleukin 1 receptor antagonist)
- IL6 (interleukin 6)
- IL18 (interleukin 18)
- KCND3 (potassium voltage-gated channel subfamily D member 3)
- KCNJ3 (potassium inwardly rectifying channel subfamily J member 3)
- KCNJ6 (potassium inwardly rectifying channel subfamily J member 6)
- MAFD1 (major affective disorder 1)
- MAOA (monoamine oxidase A)
- PAX6 (paired box 6)
- PROS1 (protein S)
- BRD2 (bromodomain containing 2)
- RYR2 (ryanodine receptor 2)
- SLC1A2 (solute carrier family 1 member 2)
- SLC6A3 (solute carrier family 6 member 3)
- STAT4 (signal transducer and activator of transcription 4)
- SYK (spleen associated tyrosine kinase)
- SYN2 (synapsin II)
- TCOF1 (treacle ribosome biogenesis factor 1)
- VRK2 (VRK serine/threonine kinase 2)
- ALDH5A1 (aldehyde dehydrogenase 5 family member A1)
- GLRA3 (glycine receptor alpha 3)
- JRK (Jrk helix-turn-helix protein)
- CACNA1G (calcium voltage-gated channel subunit alpha1 G)
- LGI1 (leucine rich glioma inactivated 1)
- LY86 (lymphocyte antigen 86)
- BABAM2 (BRISC and BRCA1 A complex member 2)
- GPHN (gephyrin)
- ARC (activity regulated cytoskeleton associated protein)
- KCNMB3 (potassium calcium-activated channel subfamily M regulatory beta subunit 3)
- RGCC (regulator of cell cycle)
- PNPO (pyridoxamine 5'-phosphate oxidase)
- NPL (N-acetylneuraminate pyruvate lyase)
- CHRFAM7A (CHRNA7 (exons 5-10) and FAM7A (exons A-E) fusion)
- NIPA1 (NIPA magnesium transporter 1)
- LGI4 (leucine rich repeat LGI family member 4)
- FERD3L (Fer3 like bHLH transcription factor)
- HCN1 (hyperpolarization activated cyclic nucleotide gated potassium channel 1)

Disease: Idiopathic generalized epilepsy
UMLS: C0270850
